# steroid biosynthetic process

Organism: Canis lupus familiaris
Source: Gene Ontology annotations
Aspect: biological process
Evidence codes: IBA biological aspect of ancestor; IEA electronic annotation

The chemical reactions and pathways resulting in the formation of steroids, compounds with a 1,2,cyclopentanoperhydrophenanthrene nucleus; includes de novo formation and steroid interconversion by modification.

Genes annotated directly (2):
- HSD3B2 (hydroxy-delta-5-steroid dehydrogenase, 3 beta- and steroid delta-isomerase 2): involved in, IEA; IBA
- STAR (steroidogenic acute regulatory protein): involved in, IEA; IBA

Genes annotated directly: involved in, IEA (12):
CYP21A2, CYP51A1, DHRS11, FDFT1, HSD17B7, HSD3B7, LSS, NSDHL, SDR42E1, SDR42E2, SRD5A1, SRD5A2

Further genes annotated to more specific terms (37):
A0A8I3PBT3, A0A8I3Q042, ARV1, CYP11A1, CYP11B1, CYP19A1, CYP24A1, CYP27A1, CYP27B1, CYP27C1, DHCR24, DHCR7, EBP, FDPS, G6PD, HMGCR, HMGCS1, HSD17B1, HSD17B2, HSD17B6, HSD17B8, IDI1, INSIG1, INSIG2, LBR,
LOC102153215, LOC102154725, LOC119865014, MED1, MVD, MVK, PMVK, RDH8, SC5D, SQLE, TM7SF2, TSPO

Identifier: GO:0006694
Synonyms: steroid anabolism; steroid biosynthesis; steroid formation; steroid synthesis; steroidogenesis
Parent terms: is a steroid metabolic process; is a lipid biosynthetic process
Child terms with annotated genes: sterol biosynthetic process (26); phytosteroid biosynthetic process (1); vitamin D biosynthetic process (2); testosterone biosynthetic process (2); steroid hormone biosynthetic process (19)
